microRNA set: GGUUCCU
Species: Gallus gallus
Database: miEAA, miRBase Seed family mature

microRNAs (1):
- gga-miR-23b-5p
